Organism: Homo sapiens
Source: GenCC gene-disease validity submissions

Genes (1):
- PLAU (plasminogen activator, urokinase): limited (autosomal dominant, Ambry Genetics); moderate (autosomal dominant, ClinGen) PMID:11435291 PMID:12689937; limited (autosomal dominant, Labcorp Genetics (formerly Invitae)) PMID:20007542 PMID:28301587; supportive (autosomal dominant, Orphanet) PMID:20007542; 1 more

Disease: Quebec platelet disorder
Identifier: MONDO:0011136
